Gene list: GOBP_L_PROLINE_METABOLIC_PROCESS
Species: Mus musculus
Database: MSigDB 2026.2.Mm, GO biological process
Description: L-proline metabolic process
Exact source: GO:0006560

Members (10):
Pycr1, Prodh, Pycr2, Aldh4a1, Noxred1, Prodh2, Pycr3, Aldh18a1, Oat, Dao
